microRNA set: Glycolysis
Species: Homo sapiens
Database: miEAA, miRPathDB Reactome mature

microRNAs (18):
hsa-miR-125a-5p, hsa-miR-125b-5p, hsa-miR-17-3p, hsa-miR-184, hsa-miR-18a-3p, hsa-miR-324-5p, hsa-miR-331-3p, hsa-miR-376a-2-5p, hsa-miR-423-3p, hsa-miR-4533, hsa-miR-4536-3p, hsa-miR-5007-5p, hsa-miR-615-3p, hsa-miR-6508-5p, hsa-miR-652-3p, hsa-miR-8067, hsa-miR-93-5p, hsa-miR-96-5p
